Organism: Homo sapiens
Source: Enrichr library Rummagene transcription factors
Set type: gene sets mined from supplementary tables of open-access papers
Resource: https://rummagene.com/

Genes (17):
- ATG12 (autophagy related 12)
- BPGM (bisphosphoglycerate mutase)
- CLOCK (clock circadian regulator)
- CPT1A (carnitine palmitoyltransferase 1A)
- FOXO3 (forkhead box O3)
- MAP1LC3A (microtubule associated protein 1 light chain 3 alpha)
- MAPK6 (mitogen-activated protein kinase 6)
- NR1H4 (nuclear receptor subfamily 1 group H member 4)
- PDHA1 (pyruvate dehydrogenase E1 subunit alpha 1)
- POLR1A (RNA polymerase I subunit A)
- PPARA (peroxisome proliferator activated receptor alpha)
- PPARGC1A (PPARG coactivator 1 alpha)
- SLC25A4 (solute carrier family 25 member 4)
- SLC25A5 (solute carrier family 25 member 5)
- SMARCA5 (SNF2 related chromatin remodeling ATPase 5)
- TIMM17A (translocase of inner mitochondrial membrane 17A)
- XRCC5 (X-ray repair cross complementing 5)

Gene list: PMC6151027-12864 2018 5080 MOESM5 ESM.xlsx-Sirtuin Signaling 19 AR-DEGs-Symbol AR
Study: PMC6151027
